positive regulation of ERAD pathway
Xenopus tropicalis, Gene Ontology annotations

Any process that activates or increases the frequency, rate or extent of ERAD pathway.

Identifier: GO:1904294
Synonyms: positive regulation of endoplasmic reticulum-associated degradation; up regulation of endoplasmic reticulum-associated degradation; up regulation of ERAD pathway; up-regulation of endoplasmic reticulum-associated degradation; up-regulation of ERAD pathway; upregulation of endoplasmic reticulum-associated degradation
Parent terms: is a positive regulation of proteasomal protein catabolic process; is a regulation of ERAD pathway; is a positive regulation of response to endoplasmic reticulum stress
Regulates: positively regulates ERAD pathway
Aspect: biological process
Evidence codes: IBA biological aspect of ancestor; IEA electronic annotation

Genes annotated directly (4):
- atxn3 (ataxin 3): involved in, IBA
- rnft1 (ring finger protein, transmembrane 1): acts upstream of or within, IEA | involved in, IBA
- rnft2 (ring finger protein, transmembrane 2): acts upstream of or within, IEA
- tmem259 (transmembrane protein 259): involved in, IBA
